GO term: snRNA transcription by RNA polymerase III
Species: Schizosaccharomyces pombe
Database: Gene Ontology annotations
Description: The synthesis of small nuclear RNA (snRNA) from a DNA template by RNA Polymerase III (Pol III), originating at a Pol III promoter.
Identifier: GO:0042796
Synonyms: snRNA transcription from Pol III promoter; snRNA transcription from RNA polymerase III promoter
Parent terms: is a transcription by RNA polymerase III; is a snRNA transcription
Aspect: biological process
Evidence codes: IBA biological aspect of ancestor

Genes annotated directly (1):
- rpc2 (DNA-directed RNA polymerase III core subunit Rpc2): involved in, IBA
